Organism: Mus musculus
Source: MSigDB 2026.2.Mm, Mammalian Phenotype Ontology

Members (259):
Cdk17, Dzank1, Ino80c, Limk1, B3gnt7, Ptpru, Rsbn1l, Ing2, Camk2a, Gpc1, Lpar5, Pcgf1, Cnot6l, Ypel3, Lrrtm1, Impa1, S100a6, Ptchd1, Piezo2, Gad2, Gde1, Crebrf, Clptm1l, Nrxn2, Pde4dip,
Chrna4, Ston2, B230219D22Rik, Tagln2, Srsf9, Eif4ebp3, Neil2, Spin1, Mepce, Rab5b, Tbr1, L2hgdh, Zdhhc17, Syp, Krt80, Ube3a, Mcidas, Frmd4b, Ntsr1, Ilk, Ap1s2, Elp4, Rai1, Zfp334, Cchcr1,
Nol4, Arhgap8, Slc25a12, Gria4, Il17ra, Shank3, Esr1, Rnpepl1, Ly6d, Wfs1, Sema6c, Zfp422, Erich3, Macrod2, Tecpr2, Nat8l, Zswim6, Tspan7, Rad23b, Mecp2, Srr, Frmd5, Htr2a, Il33, Tmod2,
Myt1l, Slc44a1, Abca2, Lrrc4b, Kcnd3, Wnk2, Pnpla6, Ppfia3, Aak1, Tardbp, Glycam1, Dnmbp, Dipk1c, Pcdhb10, Serpina3i, Stau2, Stk35, Fndc4, Fscb, Kcnc3, Vsig4, Mir34a, Hrh2, Ndfip2, Bola1,
Zfp407, Tubal3, Frmd3, Bcl11b, Nab2, Gnb2, Cdk2ap2, Strn3, Dnajc28, Rgs4, Crebbp, Rnf112, Dpyd, Elfn2, Upf3b, Ndufs5, Adgrl4, Plbd2, Brinp1, Mybpc1, Prpf40a, Arhgef33, Pde4b, Sptbn4, Srp72,
Csnk2a2, Slc9a6, Rab11fip3, Arx, Scg3, Zfyve26, Nos1ap, Mir128-2, Fmr1, Riok3, Clrn2, Ccdc141, Fez1, Adora1, Rnf10, Agpat1, Pxdn, Adcyap1r1, Pcyox1l, a, Gm614, Slc26a10, Comt, Npcd, Tmem184b,
Amigo1, Vti1a, Slc18a3, Rasgef1a, Slc6a3, Ddc, Sipa1l1, Clock, Klhdc7a, Iglon5, Kmt2d, Ccdc28b, Tm7sf2, Htt, Jade3, Klhl17, Tafa1, Mark4, Gria1, Rnf220, Ppp1r9b, Nup37, Col18a1, Ccsap, Kctd1,
Kansl1, Hcrt, Gabrg2, Cdk9, Spag11a, Kif1b, Ap1g1, Kctd9, Ccdc148, Plcb4, Slk, Shisa7, Krtcap2, Nsf, Slc1a3, Cmah, Drd3, Psap, Topors, Pwwp3a, Tmprss12, Thra, Cstb, Slc1a1, Garem1,
Dzip1l, Pcdh9, Cnih2, Tsc1, Plxnc1, Sp5, Lmtk3, Oprm1, Lnpk, Trip13, Dennd6a, Garem2, Miat, Gmppa, Ankrd50, Pde11a, Nlgn3, Gnb1, Tubg1, Dhx37, Pbsn, Cdh20, Per1, Sh3rf2, Ugt2a1,
Stxbp5l, Gm94, Cers6, Bcl7a, Pak5, Btbd10, Clstn2, Dgkb, Rundc3b, Mcam, Fam8a1, Rbm4b, Sap18, Mid1ip1, Idh3b, Ccdc7a, 2310039L15Rik, Chrna2, Tom1l2, Zfand3, Igsf9b, Kcna6, Klf14, Gnl1, Tsc2,
Safb2, Lpgat1, Tasor2, Adcyap1, Txndc5, Relch, Tmco6, Eid2, Gspt1

Gene set: MP_INCREASED_VERTICAL_ACTIVITY
greater than average time spent jumping or rearing
Exact source: MP:0002574
